# PMC4641376-12864 2015 2188 MOESM12 ESM.xls-R4 1 SPC Up GSE38642-Devg

Organism: Homo sapiens
Source: Enrichr library Rummagene signatures
Set type: gene sets mined from supplementary tables of open-access papers
Resource: https://rummagene.com/

Labelled up (377):
ABCA7, ABHD2, ACTRT1, ADAMTS8, ADHFE1, ADPRH, ADRA1B, AGPS, AMN, ANK3, ARHGAP18, ARHGAP19, ARMC7, ARSI, ASB13, ASIC3, ATOH1, ATXN3, B3GALT1, B3GNT8, B9D2, BBLN, BLOC1S3, BNIP2, BPIFB2,
CACNG1, CAMP, CASS4, CCDC18, CCDC38, CD19, CDC25B, CDC42EP1, CDCA8, CDYL, CENPM, CEP95, CFB, CFI, CGNL1, CHRFAM7A, CHRNA7, CLCA1, CLMN, COL8A1, COPS7B, CRAT, CREB3L3, CSH1, CSH2,
CSHL1, CTSH, CXCL1, CXCL2, CXCL3, CXCL5, CXCL6, CYREN, DBN1, DBT, DCP2, DENND2D, DNAH11, DNAJC5, DOK4, DR1, DRC11, DSC2, DYNLT2, EIF1AD, EML4, ERBIN, ERCC6L, ERG, EXD1,
FAHD1, FAM184A, FAM187B, FBXO24, FBXW12, FGD1, FGL1, FIGNL1, FKBP4, FNBP1, FNBP1L, FNDC7, FRAS1, FREM1, FRMPD1, FSIP1, FXR2, FZD6, GABBR1, GBP4, GBP7, GCA, GGT1, GGT2P, GGT3P,
GGTLC1, GGTLC2, GGTLC3, GH1, GH2, GJA8, GPATCH11, GPATCH2, GPC4, GRIN1, GSTM1, GSTM5, H1-3, H2AC4, H2AC8, H2BC18, H3C13, H3C14, H3C15, H4C1, H4C11, H4C12, H4C13, H4C14, H4C15,
H4C16, H4C2, H4C3, H4C4, H4C5, H4C6, H4C8, H4C9, H6PD, HABP2, HELLS, HELT, HNRNPR, HOATZ, HOXD8, HS3ST3A1, IFNG, IGFL2, IGFL3, IGFL4, IGSF3, IHO1, IL13, IL17F, IL19,
IL7, IMMT, IRF1, ISLR2, ITLN1, ITLN2, KCNJ15, KCTD19, KIF13B, KIFC2, KLHL38, KLK5, KNG1, KRT2, KRTAP17-1, KYAT3, LBP, LDLRAD1, LGALS2, LIN37, LXN, LYPD4, LYSMD1, MAB21L3, MAGEC2,
MECOM, MEIOB, MEPE, MESD, METTL24, MOBP, MPV17L2, MRGPRG, MRGPRX2, MRGPRX3, MRM1, MS4A12, MS4A13, MSC, MUC16, MZT2A, MZT2B, NCAN, NCOA7, NEDD4L, NELFA, NELL1, NFIA, NFIB, NIBAN1,
NIPAL2, NKAPD1, NNMT, NOG, NOTCH2, NOX1, NOX3, NPEPPS, NTM, NWD2, OPN1LW, OPN1MW, OPN1MW2, OPN1MW3, OR10G4, OR10G8, OR10G9, OR12D3, OR13C9, OR51I2, OR52N4, OR8D1, ORMDL3, PACSIN2, PAK4,
PAN3, PARP14, PDGFA, PGS1, PHAX, PIK3AP1, PIN4, PIP, PIWIL1, PKHD1, PLCB2, PLK1, PLXNB2, PNRC1, POLH, POM121L2, POU2F1, PPP3R2, PRLHR, PRR30, PSMD3, PSMD4, PSTPIP2, PTGDR, PTGDR2,
PTGFR, PTH2, RAB5C, RABGGTA, RAD51D, RAET1E, RAET1G, RAET1L, RALBP1, RANBP10, RARRES1, RB1CC1, RBP3, RC3H1, REG3A, REG3G, RFPL1, RFPL2, RFPL3, RFPL4A, RFPL4AL1, RIPK3, RNASE9, RP1, RPP21,
RRP36, RSU1, RTF1, RWDD1, RXRB, S100B, SACK1F, SCTR, SDC4, SERPINA3, SERPINA7, SEZ6, SGK1, SHROOM1, SIN3A, SIRT3, SIVA1, SLC4A5, SLC67A2, SLC7A3, SMARCD2, SMO, SMYD4, SNRPD3, SNX8,
SOD2, SOST, SOX21, SP110, SPAG17, SPATA32, SPEG, SPIRE2, SPTAN1, SPX, SSRP1, STAT2, STEAP1, STEAP1B, STX2, SUDS3, SWT1, SYNJ2BP, TAB1, TAS2R14, TAS2R19, TAS2R20, TAS2R30, TAS2R31, TAS2R33,
TAS2R36, TAS2R43, TAS2R45, TAS2R46, TAS2R50, TBX15, TCEA3, TCF3, TDG, TEC, TEKT1, TGFBR1, THADA, TLCD3B, TMCO5A, TMEM87B, TMOD3, TMSB4X, TNPO2, TOP2B, TP53RK, TRANK1, TRIM3, TRIM39, TRPM8,
TSPYL1, TSPYL6, TTBK1, TTF2, TUBA3C, TUBA3D, UBD, UBE2O, UBE2W, UHRF2, UNG, USP28, VEPH1, VGLL3, VSIG4, WASHC4, WDR11, WDR59, WIPI2, WNT2, WNT6, ZAR1L, ZDHHC13, ZNF324, ZNF324B,
ZNF606, ZNF880

Study: PMC4641376, GSE38642
